PSMA7
Homo sapiens, Harmonizome dataset Pathway Commons Protein-Protein Interactions

proteasome (prosome, macropain) subunit, alpha type, 7. The 26S proteasome is a multicatalytic proteinase complex with a highly ordered structure composed of 2 complexes, a 20S core and a 19S regulator. The 20S core is composed of 4 rings of 28 non-identical subunits; 2 rings are composed of 7 alpha subunits and 2 rings are composed of 7 beta subunits. Proteasomes are distributed throughout eukaryotic cells at a high concentration and cleave peptides in an ATP/ubiquitin-dependent process in a non-lysosomal pathway. This gene encodes a member of the peptidase T1A family that functions as a 20S core alpha subunit. The encoded protein interacts with the hepatitis B virus X protein and plays a role in regulating hepatitis C virus internal ribosome entry site (IRES) activity, an activity essential for viral replication. The encoded protein also plays a role in the cellular stress response by regulating hypoxia-inducible factor-1alpha. A pseudogene of this gene is located on the long arm of chromosome 9. [provided by RefSeq, Jul 2012] (NCBI Entrez Gene Database, 5688)

Link: http://www.ncbi.nlm.nih.gov/gene/5688
Set type: interacting protein
Association: protein-protein associations from low-throughput or high-throughput protein-protein interaction data
Measurement: association by data aggregation

Genes (1299):
A2M, AAK1, AARS1, AASS, ABAT, ABCB7, ABCD3, ABCE1, ABCF1, ABL1, ABL2, ABRAXAS2, ACAA1, ACACA, ACAD9, ACAT1, ACLY, ACO2, ACOT8, ACOX1, ACP1, ACSM3, ACTB, ACTC1, ACTL6A,
ACTN1, ACTN4, ACTR2, ACTR3, ACTR5, ACTR6, ACTR8, ADAMTSL4, ADRM1, AGFG1, AGRN, AHNAK, AIMP1, AIMP2, AK2, AKAP8, AKAP8L, AKR7A2, ALB, ALDH18A1, ALDH1B1, ALDH3A2, ALDOA, ALDOC, ALYREF,
AMER1, ANAPC1, ANAPC10, ANAPC11, ANAPC2, ANAPC4, ANAPC5, ANAPC7, ANGPT2, ANKAR, ANKHD1, ANKRD17, ANP32A, ANP32B, ANXA1, ANXA2, AP2A1, AP2B1, AP2M1, AP2S1, AP3D1, AP3M1, APC, APEX1, APOB,
APOE, APP, APRT, ARCN1, ARF1, ARF4, ARF5, ARFGEF2, ARG1, ARHGAP1, ARHGEF2, ARL1, ARL2, ARPC4, ASAH1, ASNS, ASPH, ASS1, ATAD3A, ATG3, ATG4B, ATG5, ATIC, ATP1A1, ATP2A2,
ATP5F1A, ATP5F1B, ATP5F1C, ATP5ME, ATP5MF, ATP5PO, ATP6V1G2, ATXN2L, AURKA, AURKB, AXIN1, AZI2, BABAM1, BAG3, BARD1, BCAP31, BCR, BLVRB, BMP2K, BOLA2, BPNT1, BTRC, BUB1B, BUB3, BYSL,
BZW1, C1QBP, CAB39, CACYBP, CAD, CALB1, CALCOCO2, CALM1, CALR, CALU, CAMK1D, CAMK2D, CAMK2G, CAMKK2, CAND1, CAPN1, CAPN10, CAPNS1, CAPRIN1, CAPZA1, CAPZB, CAT, CAVIN1, CBL, CBX3,
CCAR1, CCN1, CCNA1, CCNA2, CCNE1, CCNE2, CCNT1, CCT2, CCT3, CCT4, CCT5, CCT6A, CCT7, CCT8, CD2AP, CDC16, CDC20, CDC23, CDC26, CDC27, CDC5L, CDC73, CDIPT, CDK1, CDK2,
CDK3, CDK5, CEP290, CEPT1, CFL1, CHCHD3, CHD4, CHLSN, CHMP2A, CHMP4B, CHTF18, CIRBP, CKAP4, CKB, CKM, CKMT1A, CKS1B, CLIC1, CLTA, CLTC, CLTCL1, CNBP, CNDP2, CNOT1, CNTNAP2,
COASY, COL8A1, COPA, COPB1, COPB2, COPE, COPG1, COPG2, COPS2, COPS3, COPS4, COPS5, COPS6, COPS7A, COPS8, CPLX1, CPSF7, CRISPLD2, CRKL, CS, CSE1L, CSNK1A1, CSNK2A1, CSNK2B, CTSD,
CTSH, CTTN, CUL1, CUL3, CUL5, DAGLB, DARS1, DAZAP1, DBN1, DCD, DCLRE1B, DCPH1, DDAH1, DDB1, DDOST, DDR1, DDX1, DDX17, DDX18, DDX20, DDX21, DDX39B, DDX3X, DDX42, DDX5,
DDX52, DECR1, DHX15, DHX16, DHX29, DHX30, DHX9, DIAPH1, DIMT1, DLAT, DLST, DNAJA1, DNAJA2, DNAJA3, DNAJB6, DNAJC10, DNAJC13, DNAJC7, DNM1, DNM1L, DNM2, DNMT1, DPM1, DPYSL2, DRC4,
DRG1, DSC1, DSG1, DSP, DST, DTD1, DYNC1H1, DYNC1I2, DYNC1LI1, DYNC1LI2, DYNLL1, EBNA1BP2, ECH1, ECPAS, ECSCR, EDC4, EEA1, EEF1A1, EEF1A2, EEF1B2, EEF1D, EEF1E1, EEF1G, EEF2, EFTUD2,
EGFR, EIF1B, EIF2S1, EIF2S3, EIF3A, EIF3B, EIF3C, EIF3D, EIF3E, EIF3F, EIF3G, EIF3H, EIF3I, EIF3K, EIF3L, EIF4A1, EIF4A3, EIF4E, EIF4ENIF1, EIF4G1, EIF4G2, EIF4G3, EIF4H, EIF5A, ELAVL1,
ELOB, ELOC, ELP1, EMD, EME1, ENO1, ENO3, EP400, EPB41, EPPK1, EPRS1, EPS15L1, ERC1, ERC2, ERCC1, ERCC3, ERCC4, ERLIN1, ESD, ESYT1, ETF1, ETFA, EWSR1, EXOC1, EXOC4,
EXOSC10, EZR, FAM120A, FANCD2, FAR1, FARSB, FASN, FASTKD5, FBL, FBXO2, FBXO22, FBXW7, FBXW8, FER, FERMT2, FERMT3, FH, FIS1, FKBP10, FKBP1A, FKBP4, FKBP8, FLG2, FLII, FLNA,
FLNB, FLNC, FN1, FSCN1, FUBP1, FUBP3, FUS, FYCO1, FZR1, G3BP1, G6PD, GABARAP, GABARAPL2, GAK, GALK1, GANAB, GAPDH, GARS1, GART, GCDH, GCN1, GDI1, GDI2, GEMIN2, GEMIN4,
GEMIN5, GEMIN6, GLI3, GLRX3, GNAI1, GNAI3, GNB1L, GNL3, GOLGA2, GOLGA7, GOLGB1, GOT1, GP1BB, GPC4, GPI, GPRC5A, GRB10, GRB2, GRWD1, GSK3A, GSK3B, GSN, GSTK1, GSTM1, GSTP1,
GTF2B, GTF2I, GTF3C1, GTF3C2, GTF3C3, GTF3C4, GUK1, GYS1, H1-1, H1-10, H1-4, H1-5, H2BC13, H3-4, H4C6, HACD3, HACL2, HADHA, HADHB, HASPIN, HBA2, HBE1, HBG1, HBG2, HBZ,
HDAC1, HDAC2, HDAC6, HDHD5, HEATR1, HEBP1, HEBP2, HECW1, HECW2, HELLS, HERC2, HIF1A, HIGD1A, HIP1, HIP1R, HIRIP3, HK2, HLA-B, HMGA1, HMGB1, HMGB2, HNRNPA0, HNRNPA1, HNRNPA2B1, HNRNPA3,
HNRNPAB, HNRNPC, HNRNPD, HNRNPDL, HNRNPF, HNRNPH1, HNRNPH3, HNRNPK, HNRNPL, HNRNPM, HNRNPR, HNRNPU, HNRNPUL1, HNRNPUL2, HP1BP3, HRNR, HSD17B10, HSD17B4, HSP90AA1, HSP90AB1, HSP90B1, HSPA1B, HSPA2, HSPA4, HSPA5,
HSPA6, HSPA8, HSPA9, HSPB1, HSPD1, HSPE1, HSPH1, HTATSF1, HUWE1, HYOU1, IARS1, IDH1, IDH2, IDH3A, IDH3B, IDH3G, IDS, IGF2BP1, IGF2BP2, IGF2BP3, IGF2R, IGHG1, IKBKE, ILF2, ILF3,
IMMT, INO80, INO80B, INO80C, INO80D, INO80E, INPP4B, INPPL1, INSIG1, INSIG2, IPO13, IPO4, IPO5, IPO7, IPO9, IQCB1, IQGAP1, IQGAP2, IQGAP3, IRAK1, IRS4, ISG15, IST1, ITCH, ITGA11,
ITGA4, ITGA5, ITGB1, ITGB4, ITSN2, JUP, KARS1, KHSRP, KIDINS220, KIF2C, KLB, KLHL12, KPNA2, KPNA4, KPNB1, KRT1, KRT10, KRT13, KRT14, KRT15, KRT16, KRT17, KRT18, KRT19, KRT2,
KRT3, KRT4, KRT5, KRT6A, KRT6B, KRT7, KRT73, KRT77, KRT78, KRT8, KRT80, KRT84, KRT9, KTN1, KYNU, LAMB2, LARP1, LARP4B, LARS1, LDHA, LDHAL6A, LDHB, LGALS1, LGALS3BP, LIMA1,
LMNA, LMNB1, LONP1, LOX, LPCAT2, LRPPRC, LRRC59, LSM3, LTN1, LYPLA1, LYPLA2, LYZ, MACF1, MACROD1, MACROH2A1, MAD2L1, MAG, MAP1B, MAP3K11, MAP4, MAPK1, MAPK14, MAPK4, MAPK6, MAPK8,
MAPKAP1, MAPKAPK5, MAPRE1, MARK1, MARK2, MARK3, MARK4, MARS1, MATR3, MAVS, MAX, MBNL1, MCC, MCM2, MCM3, MCM4, MCM5, MCM6, MCM7, MCRS1, MDH1, MDH2, MDM2, MDN1, MED14,
MELK, MEMO1, MET, MIF, MLEC, MMS19, MOGS, MRE11, MRPL16, MRPL19, MRPL43, MRPS16, MRPS22, MRPS23, MRPS34, MRTO4, MSH2, MSH3, MSH6, MSN, MSR1, MTHFD1, MTREX, MUS81, MVP,
MYBBP1A, MYC, MYH10, MYH11, MYH9, MYL4, MYL6, MYO18A, MYO1C, MYO5C, MYO9A, MYO9B, NAA15, NAA38, NACA, NAP1L1, NAPA, NAT10, NDUFA2, NDUFA5, NDUFA8, NDUFS1, NDUFS2, NDUFS3, NEDD8,
NEFM, NEK9, NEURL4, NFKB1, NFRKB, NHERF1, NIF3L1, NIP7, NME1, NME2, NOD1, NONO, NOP2, NOP56, NOS2, NPEPPS, NPM1, NQO1, NQO2, NSDHL, NSUN2, NTPCR, NUAK1, NUCLEOLIN, NUDC,
NUDT21, NUDT3, NUMA1, NUMB, NUP133, NUP153, NUP155, NUP188, NUP205, NUP210, NUP214, NUP93, OAT, OAZ1, OAZ2, OAZ3, OPA1, OTUB1, OXCT1, OXSR1, P4HA1, P4HB, PAAF1, PABPC1, PABPC4,
PAFAH1B1, PAFAH1B3, PAGR1, PARP1, PCBP1, PCBP2, PCK2, PCM1, PCMT1, PCP4, PCP4L1, PDCD10, PDCD6, PDCD6IP, PDHA1, PDHB, PDIA3, PDIA4, PDPK1, PEA15, PEBP1, PELO, PES1, PFDN2, PFKL,
PFKP, PFN1, PGAM1, PGAM5, PGD, PGK1, PGM2, PHB1, PHB2, PHF5A, PHGDH, PI4KA, PICALM, PIGK, PIK3R2, PIM1, PIN1, PKLR, PKM, PKN1, PKN2, PLCB3, PLEC, PLK1, PLOD3,
PMVK, PNP, POLD1, POLE, POLR1A, POLR1C, POLR2A, POLR2B, POMP, PPA1, PPIA, PPID, PPIH, PPIL1, PPL, PPP1CA, PPP1CB, PPP1CC, PPP2CA, PPP2CB, PPP2R1A, PPP2R1B, PPP2R2D, PPP2R5A, PPP2R5B,
PPP2R5C, PPP2R5D, PPP2R5E, PPP3R1, PPP6C, PPT1, PRDX1, PRDX2, PRDX3, PRDX6, PRICKLE1, PRKAA1, PRKAA2, PRKAB1, PRKAB2, PRKACA, PRKAG1, PRKAG2, PRKAR2A, PRKCA, PRKCD, PRKCSH, PRKDC, PRKN, PRMT1,
PRMT5, PRPF19, PRPF3, PRPF4, PRPF6, PRPF8, PRRC2C, PRXL2A, PSMA1, PSMA2, PSMA3, PSMA4, PSMA5, PSMA6, PSMA8, PSMB1, PSMB10, PSMB2, PSMB3, PSMB4, PSMB5, PSMB6, PSMB7, PSMB8, PSMB9,
PSMC1, PSMC2, PSMC3, PSMC4, PSMC5, PSMC6, PSMD1, PSMD10, PSMD11, PSMD12, PSMD13, PSMD14, PSMD2, PSMD3, PSMD4, PSMD5, PSMD6, PSMD7, PSMD8, PSMD9, PSME1, PSME3, PSME4, PSMF1, PSMG1,
PSMG3, PTBP1, PTGES2, PTGES3, PTK2B, PTPN11, PTPN14, PTPN23, PUF60, PUM1, PUS1, PYCR1, PYCR3, PYGB, QARS, QDPR, QKI, RAB10, RAB14, RAB1A, RAB35, RAB3C, RAB5C, RAB7A, RAC2,
RACK1, RAD23A, RAD23B, RAD50, RAF1, RALY, RAN, RANBP1, RANBP2, RANGAP1, RAP1B, RAP2C, RARS1, RAVER1, RB1, RBBP7, RBM14, RBM3, RBM4, RBMX, RBX1, RCC2, RCN2, REL, RELA,
RFC2, RFC3, RFC4, RFC5, RIPK2, RNF146, RNF185, RNF20, RNGTT, RNH1, RPA1, RPL10, RPL10A, RPL11, RPL12, RPL13, RPL13A, RPL14, RPL15, RPL17, RPL18, RPL18A, RPL19, RPL22, RPL23,
RPL23A, RPL24, RPL26, RPL27, RPL27A, RPL28, RPL3, RPL30, RPL31, RPL32, RPL35, RPL35A, RPL36, RPL37A, RPL38, RPL4, RPL5, RPL6, RPL7, RPL7A, RPL8, RPLP0, RPLP1, RPN1, RPN2,
RPP30, RPS10, RPS11, RPS12, RPS13, RPS14, RPS15A, RPS16, RPS18, RPS19, RPS2, RPS20, RPS21, RPS23, RPS24, RPS25, RPS26, RPS27, RPS27A, RPS28, RPS29, RPS3, RPS3A, RPS4X, RPS5,
RPS6, RPS6KA1, RPS6KA3, RPS6KA4, RPS6KA6, RPS7, RPS8, RPS9, RPSA, RRBP1, RSL1D1, RTCB, RUVBL1, RUVBL2, S100A7, S100A8, S100A9, SACK1H, SAMD1, SAR1B, SARS1, SART3, SCAP, SCRIB, SDCBP,
SDHA, SDHB, SEC16A, SEC22B, SEC23A, SEC24C, SEC31A, SEC61A1, SEC61B, SEM1, SEPTIN7, SERBP1, SERPINB12, SERPINH1, SF1, SF3A1, SF3B1, SF3B2, SF3B3, SF3B4, SFPQ, SGPL1, SH3BGRL2, SHMT2, SHOC2,
SIK2, SIK3, SIN3A, SIRT1, SKP1, SKP2, SLC25A1, SLC25A11, SLC25A12, SLC25A13, SLC25A3, SLC25A5, SLC2A1, SLC3A2, SLC5A3, SLIRP, SLIT2, SLX1B, SLX4, SLX4IP, SMARCA4, SMARCA5, SMARCC1, SMC2, SMC4,
SMN2, SMURF2, SNCA, SND1, SNRNP200, SNRNP40, SNRNP70, SNRPA1, SNRPB2, SNRPD1, SNRPD2, SNRPD3, SNRPE, SNRPF, SNU13, SNX3, SPATA24, SPR, SPTAN1, SPTBN1, SPTLC1, SQOR, SQSTM1, SRI, SRM,
SRP14, SRP9, SRPK1, SRSF1, SRSF6, SRSF9, SSBP1, SSR4, SSRP1, STAT5B, STAU1, STIP1, STK10, STK3, STK33, STK4, STMN1, STOM, STON2, STRAP, STXBP1, SUB1, SUCLG1, SUFU, SURF4,
SVOPL, SYK, SYN2, SYNCRIP, SYNE1, TAGLN2, TANK, TARDBP, TARS1, TBC1D15, TBK1, TBKBP1, TBXA2R, TCERG1, TCP1, TECR, TERF1, TFAM, TFG, TFPT, TFRC, TGM3, THBS1, THOC2, TIA1,
TIAL1, TIMM17B, TIMM44, TIMP2, TKT, TLCD3A, TLN1, TMED10, TMED2, TMED9, TMPO, TMX1, TNIK, TNK1, TNK2, TNKS, TNKS2, TNPO1, TNPO2, TOMM34, TOP1, TOP2A, TP53BP1, TPI1, TPM1,
TPR, TRAP1, TRIM21, TRIM25, TRIM28, TRMT1L, TRRAP, TTC27, TTC9C, TTLL12, TTN, TUBA1A, TUBA1B, TUBA1C, TUBA3C, TUBA4A, TUBA4B, TUBB, TUBB1, TUBB2A, TUBB3, TUBB4B, TUBB6, TUBB8, TUBG1,
TUBGCP2, TUFM, TWF2, TXN, TYMS, U2AF2, U2SURP, UBA52, UBAP2L, UBB, UBC, UBE2C, UBE2D1, UBE2E1, UBE2K, UBE2L3, UBE2M, UBE2V1, UBE3B, UBE3C, UBL5, UBR2, UCHL1, UCHL5, UCK2,
UGDH, ULK3, UPF1, UQCRC2, USP14, USP9Y, UTP18, UTRN, VAMP2, VAMP8, VARS1, VASP, VCAM1, VCL, VCP, VDAC1, VDAC2, VIM, VPS35, VPS45, VTA1, WDR1, WDR36, WDR77, XBP1,
XPO1, XPO5, XPOT, XRCC5, XRCC6, XRN1, XRN2, YARS1, YBEY, YBX1, YBX3, YES1, YTHDF2, YWHAB, YWHAE, YWHAG, YWHAQ, YWHAZ, YY1, ZNF121, ZNF281, ZNF326, ZNFX1, ZYX
